Organism: Rattus norvegicus
Source: Reactome, Enrichment Map gene sets
Note: members projected from human orthologs

Genes (3):
Scnn1a Scnn1b Scnn1g

Pathway: Sensory perception of salty taste
Identifier: R-RNO-9730628.1
